Organism: Homo sapiens
Source: Human Phenotype Ontology gene annotations

Genes with this phenotype in their diseases (10):
- TUBB3 (tubulin beta 3 class III): Congenital fibrosis of extraocular muscles (ORPHA:45358, frequent)
- CTNNB1 (catenin beta 1): Craniopharyngioma (ORPHA:54595, frequent)
- TUBB2B (tubulin beta 2B class IIb): Congenital fibrosis of extraocular muscles (ORPHA:45358, frequent)
- COL25A1 (collagen type XXV alpha 1 chain): Congenital fibrosis of extraocular muscles (ORPHA:45358, frequent)
- MT-ATP6 (mitochondrially encoded ATP synthase 6): NARP syndrome (ORPHA:644, frequent)
- TUBA1A (tubulin alpha 1a): Congenital fibrosis of extraocular muscles (ORPHA:45358, frequent)
- BRAF (B-Raf proto-oncogene, serine/threonine kinase): Craniopharyngioma (ORPHA:54595, frequent)
- CDH23 (cadherin related 23): TSH-secreting pituitary adenoma (ORPHA:91347, occasional)
- KIF21A (kinesin family member 21A): Congenital fibrosis of extraocular muscles (ORPHA:45358, frequent)
- PHOX2A (paired like homeobox 2A): Congenital fibrosis of extraocular muscles (ORPHA:45358, frequent)

Further genes annotated to more specific terms (11):
- PDGFB (platelet derived growth factor subunit B)
- NF2 (NF2, moesin-ezrin-radixin like (MERLIN) tumor suppressor)
- PIK3CA (phosphatidylinositol-4,5-bisphosphate 3-kinase catalytic subunit alpha)
- AKT1 (AKT serine/threonine kinase 1)
- TRAF7 (TNF receptor associated factor 7)
- SUFU (SUFU negative regulator of hedgehog signaling)
- SMO (smoothened, frizzled class receptor)
- BAP1 (BRCA1 associated deubiquitinase 1)
- SMARCB1 (SWI/SNF related BAF chromatin remodeling complex subunit B1)
- SMARCE1 (SWI/SNF related BAF chromatin remodeling complex subunit E1)
- TERT (telomerase reverse transcriptase)

Phenotype: Abnormal visual field test
Abnormal result of a test designed to test an individual's central and peripheral vision by determining the ability of the individual to perceive objects at differing locations of the visual field.
Identifier: HP:0030588
Parent terms: is a Visual field defect
Child terms with annotated genes: Abnormal kinetic perimetry test (11)
